Compound: TBPB
Species: Homo sapiens
Database: Probes & Drugs

Targets (10):
- ADRA1A (adrenoceptor alpha 1A): biochemical pActivity 7.96
- ADRA1B (adrenoceptor alpha 1B): biochemical pActivity 7.72
- ADRA1D (adrenoceptor alpha 1D): biochemical pActivity 6.54
- CHRM1 (cholinergic receptor muscarinic 1): biochemical pActivity 6.54; cellular pActivity 6.59
- CHRM2 (cholinergic receptor muscarinic 2): cellular pActivity 5.98
- CHRM3 (cholinergic receptor muscarinic 3): cellular pActivity 5.64
- CHRM4 (cholinergic receptor muscarinic 4): cellular pActivity 6.51
- CHRM5 (cholinergic receptor muscarinic 5): cellular pActivity 5.67
- DRD2 (dopamine receptor D2): biochemical pActivity 5.44
- HTR2C (5-hydroxytryptamine receptor 2C): biochemical pActivity 7.07
